Organism: Homo sapiens
Source: Gene Ontology annotations
Aspect: biological process
Evidence codes: IDA direct assay

Genes annotated directly (1):
- G2E3 (G2/M-phase specific E3 ubiquitin protein ligase): involved in, IDA PMID:41094145

GO term: protein localization to condensed nuclear chromosome
A process in which a protein is transported to, or maintained in, a location within a condensed nuclear chromosome.
Identifier: GO:1903084
Synonyms: protein localisation in condensed nuclear chromosome; protein localisation to condensed nuclear chromosome; protein localization in condensed nuclear chromosome
Parent terms: is a protein localization to nucleus; is a protein localization to condensed chromosome
